# monoterpenoid metabolic process (GO:0016098)

Organism: Homo sapiens
Source: miEAA, GO Annotations indirect mature

microRNAs (55):
hsa-let-7b-5p hsa-miR-10b-3p hsa-miR-1270 hsa-miR-128-3p hsa-miR-1292-3p hsa-miR-130b-3p hsa-miR-132-3p hsa-miR-143-3p hsa-miR-145-5p hsa-miR-196a-3p hsa-miR-221-5p hsa-miR-25-3p hsa-miR-26b-5p hsa-miR-27b-3p hsa-miR-29a-3p hsa-miR-3128 hsa-miR-3157-3p hsa-miR-3180-5p hsa-miR-32-5p hsa-miR-335-5p hsa-miR-363-3p hsa-miR-367-3p hsa-miR-3689d hsa-miR-3912-5p hsa-miR-4252
hsa-miR-4325 hsa-miR-4537 hsa-miR-455-3p hsa-miR-4683 hsa-miR-4793-3p hsa-miR-488-3p hsa-miR-488-5p hsa-miR-508-5p hsa-miR-5186 hsa-miR-5195-3p hsa-miR-6134 hsa-miR-620 hsa-miR-6499-3p hsa-miR-6512-3p hsa-miR-6516-5p hsa-miR-665 hsa-miR-6720-5p hsa-miR-6780b-3p hsa-miR-6849-3p hsa-miR-6851-5p hsa-miR-6880-5p hsa-miR-6886-3p hsa-miR-766-3p hsa-miR-767-5p hsa-miR-7703
hsa-miR-8073 hsa-miR-874-3p hsa-miR-92a-3p hsa-miR-92b-3p hsa-miR-938
